CBF3 complex
Saccharomyces cerevisiae S288C, Gene Ontology annotations

A multisubunit protein complex that binds to centromeric DNA and initiates kinetochore assembly. In yeast, this complex consists of four subunits, namely Ctf13p, Skp1p, Cep3p and Cbf2p.

Identifier: GO:0031518
Parent terms: is a nuclear protein-containing complex; part of chromosome, centromeric region
Aspect: cellular component
Evidence codes: IDA direct assay; IGI genetic interaction; IPI physical interaction

Genes annotated directly (4):
- CBF2 (Cbf2p): part of, IPI PMID:15090617; IDA PMID:1997204; IDA PMID:8670864; IDA PMID:8706132
- SKP1 (SCF ubiquitin ligase subunit SKP1): part of, IPI PMID:15090617; IDA PMID:8670864; IPI with CTF13 PMID:8670864; IDA PMID:8706132; 1 more
- CEP3 (Cep3p): part of, IPI PMID:15090617; IDA PMID:1997204; IDA PMID:8670864; IDA PMID:8706132
- CTF13 (Ctf13p): part of, IPI PMID:15090617; IDA PMID:1997204; IDA PMID:8670864; IDA PMID:8706132
